# negative regulation of chromosome separation

Organism: Canis lupus familiaris
Source: Gene Ontology annotations
Aspect: biological process
Evidence codes: IEA electronic annotation

Any process that stops, prevents or reduces the frequency, rate or extent of chromosome separation.

Genes annotated directly (1):
- TTK (TTK protein kinase): involved in, IEA

Further genes annotated to more specific terms (27):
- MAD2L1 (mitotic arrest deficient 2 like 1)
- MOS (MOS proto-oncogene, serine/threonine kinase)
- MAD1L1 (mitotic arrest deficient 1 like 1)
- USP44 (ubiquitin specific peptidase 44)
- A0A8I3P4A2
- SPDL1 (spindle apparatus coiled-coil protein 1)
- BIRC5 (baculoviral IAP repeat containing 5)
- TEX14 (testis expressed 14, intercellular bridge forming factor)
- ZWILCH (zwilch kinetochore protein)
- ZW10 (zw10 kinetochore protein)
- RAD21 (RAD21 cohesin complex component)
- IK (IK cytokine)
- ZNF207 (zinc finger protein 207)
- PLK1 (polo like kinase 1)
- FBXO5 (F-box protein 5)
- KNTC1 (kinetochore associated 1)
- BUB1 (BUB1 mitotic checkpoint serine/threonine kinase)
- TRIP13 (thyroid hormone receptor interactor 13)
- CHFR (checkpoint with forkhead and ring finger domains)
- BUB1B (BUB1 mitotic checkpoint serine/threonine kinase B)
- TPR (translocated promoter region, nuclear basket protein)
- KLHL22 (kelch like family member 22)
- LOC100684931
- ATM (ATM serine/threonine kinase)
- LOC100687713 (BUB3-interacting and GLEBS motif-containing protein ZNF207)
- ZWINT (ZW10 interacting kinetochore protein)
- HASPIN (histone H3 associated protein kinase)

Identifier: GO:1905819
Synonyms: down regulation of chromosome separation; down-regulation of chromosome separation; downregulation of chromosome separation
Parent terms: is a negative regulation of chromosome segregation; is a regulation of chromosome separation
Regulates: negatively regulates chromosome separation
Child terms with annotated genes: negative regulation of meiotic chromosome separation (3); negative regulation of mitotic sister chromatid separation (26)
